# metanephric mesenchymal cell proliferation involved in metanephros development

Organism: Gallus gallus
Source: Gene Ontology annotations
Aspect: biological process
Evidence codes: IEA electronic annotation

The multiplication or reproduction of cells, resulting in the expansion of a metanephric mesenchymal cell population.

Genes annotated directly (2):
- SHH (sonic hedgehog): involved in, IEA
- BMP7 (bone morphogenetic protein 7): involved in, IEA

Identifier: GO:0072136
Parent terms: is a kidney mesenchymal cell proliferation; is a cell proliferation involved in metanephros development; part of metanephric mesenchyme development
